# ventral spinal cord interneuron fate commitment

Organism: Macaca mulatta
Source: Gene Ontology annotations
Aspect: biological process
Evidence codes: IEA electronic annotation

The process in which the developmental fate of a cell becomes restricted such that it will develop into a ventral spinal cord interneuron. Ventral spinal cord interneurons are cells located in the ventral portion of the spinal cord that transmit signals between sensory and motor neurons and are required for reflexive responses.

Genes annotated directly (3):
- DLL4 (delta like canonical Notch ligand 4): involved in, IEA
- ASCL1 (achaete-scute family bHLH transcription factor 1): involved in, IEA
- FOXN4 (forkhead box N4): involved in, IEA

Identifier: GO:0060579
Parent terms: is a neuron fate commitment; is a cell fate commitment involved in pattern specification; part of spinal cord dorsal/ventral patterning; part of ventral spinal cord interneuron differentiation
